GO term: regulation of recycling endosome localization within postsynapse
Species: Canis lupus familiaris
Database: Gene Ontology annotations
Description: Any process that modulates the frequency, rate or extent of transport or maintenance of location of a postsynaptic recycling endosome within the postsynapse.
Identifier: GO:0099158
Parent terms: is a regulation of intracellular transport; is a regulation of synaptic vesicle recycling
Regulates: regulates synaptic vesicle recycling via endosome
Aspect: biological process
Evidence codes: IBA biological aspect of ancestor; IEA electronic annotation

Genes annotated directly (1):
- GRIPAP1 (GRIP1 associated protein 1): involved in, IBA; IEA
